Organism: Homo sapiens
Source: Enrichr library TRRUST Transcription Factors 2019
Set type: curated targets of a transcription factor
Resource: https://www.grnpedia.org/trrust/

Genes (9):
A2M FGA GSK3B PAX6 SPP1 SRY TF TYMS WT1

Gene set: TFCP2 human
